MP:0004515 abnormal vestibular hair cell stereociliary bundle morphology
Mus musculus, Enrichr library MGI Mammalian Phenotype 2017

Set type: genes associated with a phenotype

Genes (9):
Fgf10, Grxcr1, Itga8, Myo6, Myo7a, Pou4f3, Ptprq, Ush1g, Whrn
